PPP1R15B
Homo sapiens, miEAA, NPInter mature

microRNAs (147):
- hsa-miR-106a-3p
- hsa-miR-106b-3p
- hsa-miR-10a-3p
- hsa-miR-10b-3p
- hsa-miR-1197
- hsa-miR-1237-3p
- hsa-miR-1243
- hsa-miR-1248
- hsa-miR-126-3p
- hsa-miR-1267
- hsa-miR-1276
- hsa-miR-1278
- hsa-miR-1297
- hsa-miR-1301-3p
- hsa-miR-130a-3p
- hsa-miR-130b-3p
- hsa-miR-1321
- hsa-miR-1322
- hsa-miR-137-3p
- hsa-miR-141-3p
- hsa-miR-143-3p
- hsa-miR-144-3p
- hsa-miR-146b-3p
- hsa-miR-17-3p
- hsa-miR-181b-5p
- hsa-miR-181d-5p
- hsa-miR-1827
- hsa-miR-186-3p
- hsa-miR-190a-5p
- hsa-miR-190b-5p
- hsa-miR-1911-3p
- hsa-miR-194-3p
- hsa-miR-196a-3p
- hsa-miR-196b-3p
- hsa-miR-19a-3p
- hsa-miR-19b-1-5p
- hsa-miR-19b-2-5p
- hsa-miR-200a-3p
- hsa-miR-203a-3p
- hsa-miR-205-3p
- hsa-miR-2052
- hsa-miR-2054
- hsa-miR-20a-3p
- hsa-miR-20b-3p
- hsa-miR-2116-3p
- hsa-miR-214-3p
- hsa-miR-22-3p
- hsa-miR-221-3p
- hsa-miR-222-3p
- hsa-miR-26a-2-3p
- hsa-miR-26b-3p
- hsa-miR-27a-3p
- hsa-miR-28-3p
- hsa-miR-29a-3p
- hsa-miR-29b-1-5p
- hsa-miR-29b-2-5p
- hsa-miR-29c-3p
- hsa-miR-301a-3p
- hsa-miR-301b-3p
- hsa-miR-302a-3p
- hsa-miR-3115
- hsa-miR-3121-3p
- hsa-miR-3127-5p
- hsa-miR-3133
- hsa-miR-3136-5p
- hsa-miR-3144-3p
- hsa-miR-3145-3p
- hsa-miR-3148
- hsa-miR-3153
- hsa-miR-3159
- hsa-miR-3163
- hsa-miR-3167
- hsa-miR-3171
- hsa-miR-3173-3p
- hsa-miR-3180-3p
- hsa-miR-3185
- hsa-miR-3198
- hsa-miR-32-3p
- hsa-miR-3201
- hsa-miR-33a-3p
- hsa-miR-3666
- hsa-miR-367-3p
- hsa-miR-369-3p
- hsa-miR-373-3p
- hsa-miR-376a-5p
- hsa-miR-378a-3p
- hsa-miR-380-3p
- hsa-miR-4295
- hsa-miR-4325
- hsa-miR-4458
- hsa-miR-4465
- hsa-miR-449c-3p
- hsa-miR-4500
- hsa-miR-450b-3p
- hsa-miR-454-3p
- hsa-miR-455-3p
- hsa-miR-490-3p
- hsa-miR-494-3p
- hsa-miR-498-5p
- hsa-miR-508-3p
- hsa-miR-512-3p
- hsa-miR-514a-3p
- hsa-miR-514b-3p
- hsa-miR-518a-3p
- hsa-miR-519a-3p
- hsa-miR-519b-3p
- hsa-miR-519c-3p
- hsa-miR-519d-3p
- hsa-miR-520a-3p
- hsa-miR-520d-3p
- hsa-miR-524-3p
- hsa-miR-525-3p
- hsa-miR-526b-3p
- hsa-miR-527
- hsa-miR-532-3p
- hsa-miR-542-3p
- hsa-miR-548b-3p
- hsa-miR-548k
- hsa-miR-548t-5p
- hsa-miR-548u
- hsa-miR-549a-3p
- hsa-miR-551b-3p
- hsa-miR-561-3p
- hsa-miR-568
- hsa-miR-573
- hsa-miR-579-3p
- hsa-miR-590-3p
- hsa-miR-615-3p
- hsa-miR-616-3p
- hsa-miR-619-3p
- hsa-miR-641
- hsa-miR-649
- hsa-miR-656-3p
- hsa-miR-664a-3p
- hsa-miR-6835-3p
- hsa-miR-7-2-3p
- hsa-miR-708-3p
- hsa-miR-759
- hsa-miR-762
- hsa-miR-767-3p
- hsa-miR-769-3p
- hsa-miR-876-3p
- hsa-miR-877-3p
- hsa-miR-888-3p
- hsa-miR-93-3p
- hsa-miR-944
- hsa-miR-98-5p
